Disease: Capillary Malformation-Arteriovenous Malformation
Species: Homo sapiens
Database: Rat Genome Database disease ontology annotations
Identifier: DOID:9005469
Synonyms: capillary malformation-arteriovenous malformation syndrome; CM-AVM; CMAVM
Parent terms: is a arteriovenous malformation; is a Port-Wine Stain
Child terms with annotated genes: Capillary Malformation-Arteriovenous Malformation 2 (1); Capillary Malformation-Arteriovenous Malformation 1 (2)
Evidence codes: EXP inferred from experiment; IAGP association of genotype and phenotype

Genes annotated directly (4):
- RASA1 (RAS p21 protein activator 1): EXP from CTD; IAGP from ClinVar PMID:16199547; IAGP from ClinVar PMID:17576681; 6 more | susceptibility, IAGP PMID:14639529
- STAMBP (STAM binding protein): EXP from CTD PMID:23542699
- CCNH (cyclin H): IAGP from ClinVar PMID:17576681; IAGP from ClinVar PMID:18446851
- EPHB4 (EPH receptor B4): IAGP from ClinVar PMID:25741868

Further genes annotated to more specific terms (1):
- PIK3CA (phosphatidylinositol-4,5-bisphosphate 3-kinase catalytic subunit alpha)
